Organism: Homo sapiens
Source: Enrichr library GeDiPNet 2023
Set type: genes associated with a disease
Resource: http://gedipnet.bicnirrh.res.in/

Genes (73):
AAGAB, AKT1, APC, ATM, ATP7A, AXIN2, BCR, BRAF, BRCA2, BUB1, BUB1B, CASC11, CDKAL1, CDKN2A, CLK3, CLPTM1L, CNOT9, COL14A1, CREBBP, CTNNB1, CWC27, DCC, DLC1, EP300, EPHA4,
ERBB2, ERBB3, ERCC2, FANCC, FBXW7, FGFR1, FGFR3, FLCN, FLT1, FMN1, HRAS, IDH1, JRK, KDM6A, KRAS, LINC02871, MAP2K1, MAPK1, MDM4, MTOR, MYNN, NBEA, NFE2L2, NOTCH1, NOTCH2,
NRAS, PAG1, PEAK1, PIK3CA, PSCA, PTEN, RB1, RET, RHEB, RNF43, RXRA, SF3B1, SLC14A1, SRC, STAG2, TACC3, TBL1XR1, TP53, TSC1, TTN, U2AF1, UGT1A10, UGT1A8

Gene set: Bladder Carcinoma
